# immunodeficiency 115

Organism: Xenopus tropicalis
Source: Alliance of Genome Resources disease annotations
Evidence codes: IEA electronic annotation

A primary immunodeficiency disease that is characterized by the onset of symptoms of immune dysregulation in early infancy and that has material basis in homozygous or compound heterozygous mutation in the RNF31 gene on chromosome 14q11.

Associated genes (1):
- rnf31 (ring finger protein 31): implicated via orthology, IEA based on RNF31 (Hsa)

Identifier: DOID:0061081
Synonyms: IMD115; immunodeficiency 115 with autoinflammation
Parent terms: is a autosomal recessive disease; is a Hereditary Autoinflammatory Diseases
